Organism: Saccharomyces cerevisiae S288C
Source: Gene Ontology annotations
Aspect: molecular function
Evidence codes: IBA biological aspect of ancestor

Genes annotated directly (1):
- HUT1 (UDP-galactose transporter HUT1): enables, IBA

GO term: UDP-glucose transmembrane transporter activity
Enables the transfer of a UDP-glucose from one side of a membrane to the other. UDP-glucose is a substance composed of glucose in glycosidic linkage with uridine diphosphate.
Identifier: GO:0005460
Parent terms: is a pyrimidine nucleotide-sugar transmembrane transporter activity
